microRNA set: 4921524J17Rik
Species: Mus musculus
Database: miEAA, miRTarBase mature

microRNAs (4):
- mmu-miR-344d-3p
- mmu-miR-344e-3p
- mmu-miR-410-3p
- mmu-miR-694
